GO term: oxaloacetate decarboxylase activity
Species: Canis lupus familiaris
Database: Gene Ontology annotations
Description: Catalysis of the reaction: H+ + oxaloacetate = CO2 + pyruvate.
Identifier: GO:0008948
Synonyms: oxalacetic acid decarboxylase activity; oxaloacetate carboxy-lyase (pyruvate-forming)
Parent terms: is a carboxy-lyase activity
Aspect: molecular function
Evidence codes: IEA electronic annotation

Genes annotated directly (1):
- FAHD1 (FAH domain containing oxaloacetate decarboxylase 1): enables, IEA
